Organism: Homo sapiens
Source: Harmonizome dataset NURSA Protein Complexes
Set type: protein complex
Association: protein-protein complex associations by identification of protein in complex recovered using IP-MS
Measurement: protein complex by immuno-precipitation followed by mass spectrometry

Genes (65):
ACTG1, ADGRG3, B3GLCT, BIN1, BRD1, C4B, CKAP5, CPSF6, CYP11A1, DCD, DDX39A, DDX5, DENND2D, DIS3, DNAH7, EIF2S1, EIF4A2, ENAH, ESCO2, EVL, GLYR1, GTF2I, GTF2IRD2B, HDLBP, HNRNPK,
HOOK1, HSP90AA1, HSP90AB1, HSPA1B, HSPA1L, HSPA2, HSPA5, HSPA6, HSPA8, LMNA, MATR3, NUMA1, PARP1, PCBP2, PCDHA7, PCDHA8, PDCD10, PLOD3, PNKP, PPP1R15A, RPS3, RUVBL2, SATB1, SEPTIN10, SHANK3,
SYNE1, TOP2A, TRIP13, TUBA3E, TUBB, TUBB2A, TUBB4B, UBA52, UBR4, USP5, VASP, VIM, YWHAE, YWHAG, ZNF624

Gene set: BL973 (PNKP)
